Phenotype: sensitive to thiabendazole (part 1 of 2)
Species: Schizosaccharomyces pombe
Database: PomBase single-locus phenotype annotations
Description: A phenotype observed in the vegetative growth phase of the life cycle in which cells show increased sensitivity to thiabendazole. Cells stop growing (and may die) at a concentration of thiabendazole that allows wild type cells to grow.
Identifier: FYPO:0000091
Synonyms: hypersensitive to thiabendazole; sensitive to TBZ; sensitive to thiabendazole during vegetative growth
Parent terms: is a increased sensitivity to chemical during vegetative growth

Genes whose perturbation gives this phenotype (457):
- aah3: aah3delta (deletion, cell growth assay) PMID:23173672
- abo1: abo1delta (deletion, cell growth assay) PMID:26791325; abo1delta (deletion, cell growth assay) PMID:26582768
- ada1: ada1delta (deletion, cell growth assay) PMID:26791325
- ada2: ada2delta (deletion, cell growth assay) PMID:26791325
- ago1: ago1delta (deletion, cell growth assay) PMID:20018856; ago1delta (deletion, Chromatin immunoprecipitation experiment) PMID:26518661; ago1delta (deletion, cell growth assay) PMID:27738016; 6 more
- alg6 (glucosyltransferase Alg6): alg6delta (deletion, cell growth assay) PMID:23173672
- alm1: alm1delta (deletion, cell growth assay) PMID:28974540
- alp1: alp1-1315 (unknown, Not assayed or wild type, cell growth assay) PMID:9450991; alp1-1315 (unknown, Not assayed or wild type, cell growth assay) PMID:17004072; alp1-t1 (unknown, Not assayed or wild type, cell growth assay) PMID:17004072
- alp11 (tubulin-specific chaperone cofactor B): alp11-924 (partial_amino_acid_deletion, Not assayed or wild type, cell growth assay) PMID:10905343; alp11-924 (partial_amino_acid_deletion, Not assayed or wild type, cell growth assay) PMID:10473641
- alp14: alp14delta (deletion, competitive growth assay) PMID:20537132; alp14delta (deletion, cell growth assay) PMID:33925026; alp14delta (deletion, cell growth assay) PMID:11432827; 1 more
- alp16: alp16delta (deletion, microscopy) PMID:12134075
- alp4 (gamma tubulin complex GCP2 subunit Alp4): alp4-1891 (unknown, Not assayed or wild type, cell growth assay) PMID:11080156
- alp41: alp41-5 (amino_acid_mutation, Not assayed or wild type, cell growth assay) PMID:23576550; alp41-14 (amino_acid_mutation, Not assayed or wild type, cell growth assay) PMID:23576550; alp41-8 (amino_acid_mutation, Not assayed or wild type, cell growth assay) PMID:23576550
- alp6: alp6-719 (unknown, Not assayed or wild type, cell growth assay) PMID:11080156
- alp7: alp7-RARA (amino_acid_mutation, Not assayed or wild type, cell growth assay) PMID:17476213
- ani1: ani1delta (deletion, cell growth assay) PMID:15797925
- apc14: apc14delta (deletion, cell growth assay) PMID:23173672
- apl5: apl5delta (deletion, cell growth assay) PMID:26791325
- apl6: apl6delta (deletion, cell growth assay) PMID:26791325
- arb1: arb1delta (deletion, competitive growth assay) PMID:20537132
- arb2: arb2delta (deletion, competitive growth assay) PMID:20537132; arb2delta (deletion, cell growth assay) PMID:24240238
- arp42: arp42delta (deletion, competitive growth assay) PMID:20537132; arp42delta (deletion, cell growth assay) PMID:26791325; arp42delta (deletion, cell growth assay) PMID:18622392
- arp5 (Ino80 complex actin-like protein Arp5): arp5delta (deletion, cell growth assay) PMID:26791325
- arp8: arp8delta (deletion, cell growth assay) PMID:26791325
- arp9 (SWI/SNF and RSC complex subunit Arp9): arp9-127 (partial_amino_acid_deletion, Endogenous, cell growth assay) PMID:24362309; arp9delta (deletion, cell growth assay) PMID:18622392
- ase1: ase1delta (deletion, competitive growth assay) PMID:20537132; ase1delta (deletion, cell growth assay) PMID:26791325
- ash2: ash2delta (deletion, competitive growth assay) PMID:20537132; ash2delta (deletion, cell growth assay) PMID:23173672
- ask1: ask1delta (deletion, competitive growth assay) PMID:20537132; ask1delta (deletion, cell growth assay) PMID:16079915
- asp1 (inositol hexakisphosphate kinase/inositol pyrophosphate synthase): asp1delta (deletion, cell growth assay) PMID:25254656; asp1-D333A (amino_acid_mutation, Not assayed or wild type, cell growth assay) PMID:25254656
- atb2: atb2delta (deletion, competitive growth assay) PMID:20537132; atb2delta (deletion, cell growth assay) PMID:23173672; atb2delta (deletion, cell growth assay) PMID:3785193; 1 more
- atd1: atd1delta (deletion, cell growth assay) PMID:23173672; atd1delta (deletion, cell growth assay) PMID:26791325
- atg1: atg1delta (deletion, cell growth assay) PMID:15821139
- bir1 (survivin Bir1): bir1-46 (amino_acid_mutation, Not assayed or wild type, cell growth assay) PMID:16199877; cut17-275 (amino_acid_mutation, Not assayed or wild type, cell growth assay) PMID:11554922; bir1-8A (amino_acid_mutation, Not assayed or wild type, cell growth assay) PMID:20739936
- brc1: brc1-H278G,Y279F,P280G (amino_acid_mutation, Not assayed or wild type, cell growth assay) PMID:23656778; brc1-T119S,H120G (amino_acid_mutation, Not assayed or wild type, cell growth assay) PMID:23656778; brc1-R239K (amino_acid_mutation, Not assayed or wild type, cell growth assay) PMID:23656778; 1 more
- bub1: bub1-K762R (amino_acid_mutation, Not assayed or wild type, Western blot assay) PMID:12606573; bub1-deltakinase (partial_amino_acid_deletion, Not assayed or wild type, Western blot assay) PMID:12606573; bub1delta (deletion, cell growth assay) PMID:15821139; 12 more
- bub3: bub3delta (deletion, competitive growth assay) PMID:20537132; bub3delta (deletion, cell growth assay) PMID:22660415; bub3delta (deletion, cell growth assay) PMID:26258632; 1 more
- byr1: byr1delta (deletion, cell growth assay) PMID:15821139
- byr2: byr2delta (deletion, cell growth assay) PMID:15821139
- cay1: cay1delta (deletion, cell growth assay) PMID:26791325
- cbf11: cbf11(DBM) (amino_acid_mutation, Not assayed or wild type, cell growth assay) PMID:38482739; cbf11delta (deletion, competitive growth assay) PMID:20537132; cbf11delta (deletion, cell growth assay) PMID:37288768; 3 more
- ccp1 (CENP-A histone disassembly chaperone Ccp1): ccp1-4A (amino_acid_mutation, Not assayed or wild type, cell growth assay) PMID:27666591; ccp1+ (wild_type, Overexpression, cell growth assay) PMID:27666591; ccp1delta (deletion, Other) PMID:27666591
- ccq1: ccq1-T93A (amino_acid_mutation, Not assayed or wild type, cell growth assay) PMID:24240238
- ccr4: ccr4delta (deletion, cell growth assay) PMID:26791325
- cdc13: cdc13-117 (amino_acid_mutation, Not assayed or wild type, cell growth assay) PMID:16079915; cdc13-117 (amino_acid_mutation, Not assayed or wild type, cell growth assay) PMID:2847913; cdc13-M7 (amino_acid_mutation, Not assayed or wild type, cell growth assay) PMID:20739936
- cdc20: cdc20-P7 (unknown, Not assayed or wild type, cell growth assay) PMID:23267073
- cdc28: prp8-1 (unknown, Not assayed or wild type, cell growth assay) PMID:20018856
- cdk11: cdk11delta (deletion, cell growth assay) PMID:15821139
- cdr1: cdr1delta (deletion, cell growth assay) PMID:15821139
- cdr2: cdr2delta (deletion, cell growth assay) PMID:15821139
- cds1: cds1delta (deletion, cell growth assay) PMID:15821139; cds1delta (deletion, cell growth assay) PMID:12181326
- cek1: cek1delta (deletion, cell growth assay) PMID:15821139
- cgs1: cgs1delta (deletion, cell growth assay) PMID:23173672
- chk1: chk1delta (deletion, cell growth assay) PMID:15821139; chk1delta (deletion, cell growth assay) PMID:24586893
- chp1: chp1delta (deletion, competitive growth assay) PMID:20537132; chp1delta (deletion, cell growth assay) PMID:24240238; chp1delta (deletion, cell growth assay) PMID:9722643
- cid1: cid1delta (deletion, cell growth assay) PMID:23173672
- cid12: cid12delta (deletion, competitive growth assay) PMID:20537132; cid12delta (deletion, cell growth assay) PMID:16738311; cid12-DADA (amino_acid_mutation, Not assayed or wild type, cell growth assay) PMID:16738311
- cki2: cki2delta (deletion, cell growth assay) PMID:15821139
- ckk2: ckk2delta (deletion, cell growth assay) PMID:15821139
- clp1: clp1delta (deletion, competitive growth assay) PMID:20537132
- clr1: clr1-5 (unknown, Not assayed or wild type, cell growth assay) PMID:8937982
- clr4: clr4-S5 (unknown, Not assayed or wild type, cell growth assay) PMID:8937982; clr4delta (deletion, competitive growth assay) PMID:20537132; clr4delta (deletion, cell growth assay) PMID:23173672; 9 more
- clr5: clr5delta (deletion, cell growth assay) PMID:26791325
- clr6: clr6-1 (amino_acid_mutation, Not assayed or wild type, cell growth assay) PMID:26510788; clr6-1 (amino_acid_mutation, Not assayed or wild type, cell growth assay) PMID:12526748
- cmk1: cmk1delta (deletion, cell growth assay) PMID:15821139
- cnb1: cnb1delta (deletion, cell growth assay) PMID:23173672
- cnp1: cnp1-GFP (fusion_or_chimera, Not assayed or wild type, cell growth assay) PMID:34849791; cnp1-halftail (partial_amino_acid_deletion, Not assayed or wild type, cell growth assay) PMID:25619765; cnp1-quartertail (partial_amino_acid_deletion, Not assayed or wild type, cell growth assay) PMID:25619765; 2 more
- cnp20: cnp20-14A (amino_acid_mutation, Not assayed or wild type, cell growth assay) PMID:34810257; cnp20-D55 (partial_amino_acid_deletion, Not assayed or wild type, cell growth assay) PMID:34810257
- cnp3 (centromere protein): cnp3-delta489-end (partial_amino_acid_deletion, Not assayed or wild type, cell growth assay) PMID:31366733; cnp3-delta478-531 (partial_amino_acid_deletion, Not assayed or wild type, cell growth assay) PMID:31366733; cnp3-delta493-531 (partial_amino_acid_deletion, Not assayed or wild type, cell growth assay) PMID:31366733; 2 more
- coq10: coq10delta (deletion, cell growth assay) PMID:26791325
- coq4: coq4delta (deletion, cell growth assay) PMID:26791325
- cor1 (cornichon family protein): cor1delta (deletion, cell growth assay) PMID:26791325
- cox6: cox6delta (deletion, cell growth assay) PMID:26791325
- cph2: cph2delta (deletion, cell growth assay) PMID:26791325
- cps1: cps1delta (deletion, cell growth assay) PMID:23173672
- csi1 (protein Csi1): csi1delta (deletion, competitive growth assay) PMID:20537132; csi1delta (deletion, cell growth assay) PMID:23166349
- csi2: csi2delta (deletion, competitive growth assay) PMID:20537132
- csk1: csk1delta (deletion, cell growth assay) PMID:15821139
- csm1: csm1delta (deletion, cell growth assay) PMID:21633354; csm1delta (deletion, cell growth assay) PMID:17627824
- csn1: csn1delta (deletion, competitive growth assay) PMID:20537132; csn1delta (deletion, cell growth assay) PMID:26791325
- csn2: csn2delta (deletion, cell growth assay) PMID:26791325
- ctf1: ctf1delta (deletion, cell growth assay) PMID:28567704
- ctf18: ctf18delta (deletion, cell growth assay) PMID:18045993; ctf18delta (deletion, cell growth assay) PMID:20967229
- ctp1: ctp1delta (deletion, cell growth assay) PMID:26791325
- cul3: cul3delta (deletion, cell growth assay) PMID:23173672
- cut14: cut14-71 (amino_acid_mutation, Endogenous, cell growth assay) PMID:24362309
- cyr1 (adenylate cyclase): cyr1delta (deletion, cell growth assay) PMID:25552606; cyr1delta (deletion, cell growth assay) PMID:30973898
- dad1: dad1delta (deletion, cell growth assay) PMID:26791325; dad1delta (deletion, cell growth assay) PMID:16079915
- dad2: dad2delta (deletion, competitive growth assay) PMID:20537132; dad2delta (deletion, cell growth assay) PMID:26791325
- dad3: dad3delta (deletion, cell growth assay) PMID:26791325
- dad5: dad5delta (deletion, competitive growth assay) PMID:20537132; dad5delta (deletion, cell growth assay) PMID:23173672; dad5delta (deletion, cell growth assay) PMID:26791325
- dam1 (DASH complex subunit Dam1): dam1delta (deletion, cell growth assay) PMID:18262494; dam1delta (deletion, cell growth assay) PMID:16079915; dam1delta (deletion, cell growth assay) PMID:22375062
- dbp2: dbp2delta (deletion, competitive growth assay) PMID:20537132
- dbp7: dbp7delta (deletion, cell growth assay) PMID:42231506; dbp7-E302Q (amino_acid_mutation, Not assayed or wild type, cell growth assay) PMID:42231506
- dcc1: dcc1delta (deletion, competitive growth assay) PMID:20537132
- dcr1: dcr1-5 (amino_acid_mutation, Not assayed or wild type, cell growth assay) PMID:27738016; dcr1delta (deletion, cell growth assay) PMID:20018856; dcr1delta (deletion, cell growth assay) PMID:12482946; 4 more
- ddb1 (protein Ddb1): ddb1delta (deletion, cell growth assay) PMID:12181326
- ddr48 (protein Ddr48): ddr48delta (deletion, cell growth assay) PMID:23173672
- dim1: dim1-35 (amino_acid_mutation, Not assayed or wild type, cell growth assay) PMID:9182666; dim1-35 (amino_acid_mutation, Not assayed or wild type, cell growth assay) PMID:37637271
- dis1: dis1delta (deletion, cell growth assay) PMID:27872152; dis1delta (deletion, cell growth assay) PMID:16920624; dis1-6A (amino_acid_mutation, Not assayed or wild type, cell growth assay) PMID:16920624; 2 more
- dis3: dis3-54 (amino_acid_mutation, Not assayed or wild type, cell growth assay) PMID:17380189; dis3-54 (amino_acid_mutation, Not assayed or wild type, cell growth assay) PMID:3409871
- dnt1: dnt1delta (deletion, cell growth assay) PMID:36108046
- dph2: dph2delta (deletion, cell growth assay) PMID:26791325
- dsc3: dsc3delta (deletion, cell growth assay) PMID:23173672
- dsh1: dsh1delta (deletion, cell growth assay) PMID:22895252
- dsk1: dsk1delta (deletion, cell growth assay) PMID:15821139; dsk1delta (deletion, cell growth assay) PMID:32062975
- duo1: duo1delta (deletion, cell growth assay) PMID:26791325; duo1delta (deletion, cell growth assay) PMID:16079915
- ecm33 (extracellular leucine-rich repeat domain, receptor L domain-like Ecm33): ecm33delta (deletion, cell growth assay) PMID:25552606
- edc1: edc1delta (deletion, cell growth assay) PMID:27168121
- efr3: efr3delta (deletion, cell growth assay) PMID:25552606
- eif21: eif21delta (deletion, cell growth assay) PMID:23173672
- ekc1: ekc1-163 (unknown, Not assayed or wild type, cell growth assay) PMID:12773390
- ely5: ely5delta (deletion, cell growth assay) PMID:24637836
- epe1: epe1delta (deletion, cell growth assay) PMID:17948055
- erd2: erd2delta (deletion, cell growth assay) PMID:26791325
- ers1 (RNA-silencing factor Ers1): ers1delta (deletion, competitive growth assay) PMID:20537132; ers1delta (deletion, cell growth assay) PMID:23173672
- eso1: eso1-G799D (amino_acid_mutation, Not assayed or wild type, cell growth assay) PMID:23050226; eso1-pim (amino_acid_mutation, Not assayed or wild type, microscopy) PMID:28343969
- est1: est1delta (deletion, cell growth assay) PMID:26791325
- etf2: etf2delta (deletion, cell growth assay) PMID:23173672
- exo2: exo2delta (deletion, cell growth assay) PMID:8781170
- fil1: fil1delta (deletion, cell growth assay) PMID:23173672
- fin1: fin1delta (deletion, cell growth assay) PMID:15821139; fin1delta (deletion, competitive growth assay) PMID:20537132; fin1delta (deletion, cell growth assay) PMID:11927555
- fkh2: fkh2delta (deletion, cell growth assay) PMID:15302827
- fus1: fus1-B20 (unknown, Not assayed or wild type, microscopy) PMID:9742398
- gad8: gad8delta (deletion, cell growth assay) PMID:15821139; gad8delta (deletion, cell growth assay) PMID:19546237
- gar2: gar2delta (deletion, cell growth assay) PMID:29899117
- gcd1: gcd1delta (deletion, cell growth assay) PMID:23173672
- gcn2: gcn2delta (deletion, cell growth assay) PMID:15821139
- gcn5: gcn5delta (deletion, cell growth assay) PMID:23173672; gcn5delta (deletion, cell growth assay) PMID:26791325
- gfh1: gfh1delta (deletion, cell growth assay) PMID:15004232
- git5: git5delta (deletion, cell growth assay) PMID:26791325
- gmh4: gmh4delta (deletion, competitive growth assay) PMID:20537132
- gpi13: gpi13delta (deletion, competitive growth assay) PMID:20537132
- gpi17: gpi17delta (deletion, competitive growth assay) PMID:20537132
- gpt1 (UDP-glucose--glycoprotein glucosyltransferase Gpt1): gpt1delta (deletion, cell growth assay) PMID:23173672
- gsf1: gsf1delta (deletion, cell growth assay) PMID:37052630; gsf1delta (deletion, cell growth assay) PMID:23311928
- gsk3: gsk3delta (deletion, cell growth assay) PMID:15821139
- gtb1: gtb1-85 (amino_acid_mutation, Not assayed or wild type, cell growth assay) PMID:15280226; gtb1-93 (amino_acid_mutation, Not assayed or wild type, cell growth assay) PMID:15280226
- gua1: cin1- (unknown, Not assayed or wild type, cell growth assay) PMID:16394105
- gud1: gud1delta (deletion, cell growth assay) PMID:23173672
- hal4: hal4delta (deletion, cell growth assay) PMID:15821139
- hap2: hap2delta (deletion, cell growth assay) PMID:26791325
- hba1: hba1delta (deletion, cell growth assay) PMID:26791325
- hem25: hem25delta (deletion, cell growth assay) PMID:26791325
- hhp1: hhp1delta (deletion, cell growth assay) PMID:15821139; hhp1delta (deletion, cell growth assay) PMID:25552606
- hhp2: hhp2delta (deletion, cell growth assay) PMID:15821139
- hip1: hip1delta (deletion, cell growth assay) PMID:20976105; hip1delta (deletion, cell growth assay) PMID:33511417; hip1delta (deletion, cell growth assay) PMID:16428807
- hip3: hip3delta (deletion, cell growth assay) PMID:33511417; hip3delta (deletion, cell growth assay) PMID:16428807
- hip4: hip4delta (deletion, cell growth assay) PMID:20976105; hip4delta (deletion, cell growth assay) PMID:33511417
- hri1: hri1delta (deletion, cell growth assay) PMID:15821139
- hri2: hri2delta (deletion, cell growth assay) PMID:15821139
- hrk1: hrk1delta (deletion, cell growth assay) PMID:28343969; hrk1-pim (amino_acid_mutation, Not assayed or wild type, cell growth assay) PMID:28343969
- hrp1: hrp1delta (deletion, reporter gene assay) PMID:15908586
- hrp3: hrp3delta (deletion, cell growth assay) PMID:23173672; hrp3delta (deletion, reporter gene assay) PMID:15908586
- hsk1: hsk1-1312 (amino_acid_mutation, Not assayed or wild type, cell growth assay) PMID:14508607; hsk1-89 (amino_acid_mutation, Not assayed or wild type, cell growth assay) PMID:11359920
- hsp9: hsp9delta (deletion, cell growth assay) PMID:23173672
- hsp90: hsp-tev-2 (fusion_or_chimera, Not assayed or wild type, reporter gene assay) PMID:32499408
- hst4: hst4delta (deletion, cell growth assay) PMID:17446861; hst4delta (deletion, cell growth assay) PMID:10512858
- hta1: hta1-K119E (amino_acid_mutation, Not assayed or wild type, cell growth assay) PMID:29769606; hta1-K119D (amino_acid_mutation, Not assayed or wild type, cell growth assay) PMID:29769606
- hta2 (histone H2A beta): hta2-K119E (amino_acid_mutation, Not assayed or wild type, cell growth assay) PMID:29769606; hta2-K119D (amino_acid_mutation, Not assayed or wild type, cell growth assay) PMID:29769606
- htb1: htb1-F69L (amino_acid_mutation, Not assayed or wild type, cell growth assay) PMID:38718864; htb1-G103W (amino_acid_mutation, Not assayed or wild type, cell growth assay) PMID:38718864; htb1-E112Q (amino_acid_mutation, Not assayed or wild type, cell growth assay) PMID:38718864; 4 more
- hva22 (ER membrane organization protein, HVA22/TB2/DP1 family protein): hva22delta (deletion, cell growth assay) PMID:23173672
- ibp1: ibp1+ (wild_type, Overexpression, cell growth assay) PMID:14508607
- iec1: iec1delta (deletion, cell growth assay) PMID:26791325; iec1delta (deletion, cell growth assay) PMID:28904333
- iec3: iec3delta (deletion, cell growth assay) PMID:26791325
- ies2: ies2delta (deletion, cell growth assay) PMID:26791325
- ies6: ies6delta (deletion, cell growth assay) PMID:26791325; ies6delta (deletion, cell growth assay) PMID:28904333
- irc6: irc6delta (deletion, competitive growth assay) PMID:20537132; irc6delta (deletion, cell growth assay) PMID:23173672
- ire1: ire1delta (deletion, cell growth assay) PMID:15821139
- isp3: isp3delta (deletion, cell growth assay) PMID:15797925
- iws1: iws1delta (deletion, cell growth assay) PMID:37052630; iws1delta (deletion, cell growth assay) PMID:21844224
- kap113: kap113delta (deletion, cell growth assay) PMID:15116432
- kap123: kap123delta (deletion, cell growth assay) PMID:23173672
- kgd1: kgd1delta (deletion, cell growth assay) PMID:15797925
- kin1 (MARK/PAR-1 kinase Kin1): kin1delta (deletion, cell growth assay) PMID:15821139
- lcf1: lcf1delta (deletion, cell growth assay) PMID:26791325
- lem2: lem2delta (deletion, cell growth assay) PMID:26744419; lem2delta (deletion, reporter gene assay) PMID:27451393
- lid2: lid2-j (unknown, Not assayed or wild type, cell growth assay) PMID:18957202
- lkh1: lkh1delta (deletion, cell growth assay) PMID:15821139
- lsd1: lsd1-ao (amino_acid_mutation, Not assayed or wild type, cell growth assay) PMID:23260662; lsd1-E918 (partial_amino_acid_deletion, Not assayed or wild type, cell growth assay) PMID:23260662
- lsk1 (P-TEFb-associated cyclin-dependent protein kinase Lsk1): lsk1delta (deletion, cell growth assay) PMID:15821139; lsk1delta (deletion, cell growth assay) PMID:20605454
- lsm1: lsm1delta (deletion, cell growth assay) PMID:25552606
- lyr3: lyr3delta (deletion, competitive growth assay) PMID:20537132
- mad1: mad1-KAKA (amino_acid_mutation, Not assayed or wild type, cell growth assay) PMID:26258632; mad1delta (deletion, competitive growth assay) PMID:20537132; mad1delta (deletion, cell growth assay) PMID:23173672; 2 more
- mad2: mad2delta (deletion, cell growth assay) PMID:19168987; mad2delta (deletion, cell growth assay) PMID:28567704; mad2delta (deletion, cell growth assay) PMID:26258632
- mad3: mad3delta (deletion, cell growth assay) PMID:26258632
- maf1: maf1delta (deletion, cell growth assay) PMID:23173672
- mal2: mal2-1 (amino_acid_mutation, Not assayed or wild type, cell growth assay) PMID:8887647
- mal3: mal3-1 (unknown, Not assayed or wild type, cell growth assay) PMID:9348288; mal3-1 (unknown, Not assayed or wild type, cell growth assay) PMID:15371542; mal3delta (deletion, competitive growth assay) PMID:20537132; 4 more
- mas5: mas5delta (deletion, cell growth assay) PMID:15797925
- mca1: mca1+ (wild_type, Overexpression, cell growth assay) PMID:41984257
- mcl1: cos1-86 (partial_amino_acid_deletion, Not assayed or wild type, cell growth assay) PMID:18493607; mcl1+ (wild_type, Knockdown, cell growth assay) PMID:15643072; cos1-7 (amino_acid_mutation, Not assayed or wild type, cell growth assay) PMID:18493607; 7 more
- mcs4: mcs4-13 (unknown, Not assayed or wild type, cell growth assay) PMID:2474475
- mde3: mde3delta (deletion, cell growth assay) PMID:15821139
- mde4: mde4delta (deletion, cell growth assay) PMID:17627824
- mdj1 (DNAJ domain-containing protein Mdj1): mdj1delta (deletion, competitive growth assay) PMID:20537132
- med6: med6delta (deletion, cell growth assay) PMID:25552606
- mek1: mek1delta (deletion, cell growth assay) PMID:15821139
- mep33: mep33delta (deletion, cell growth assay) PMID:15116432
- meu29: meu29delta (deletion, cell growth assay) PMID:23173672
- mga2 (IPT/TIG ankyrin repeat-containing transcription regulator): mga2delta (deletion, competitive growth assay) PMID:20537132; mga2delta (deletion, cell growth assay) PMID:39652606
- mhf1: mhf1delta (deletion, cell growth assay) PMID:26791325
- mhf2: mhf2delta (deletion, cell growth assay) PMID:26791325
- mik1: mik1delta (deletion, cell growth assay) PMID:15821139
- mis15 (kinetochore protein Mis15): mis15-68 (amino_acid_mutation, Not assayed or wild type, cell growth assay) PMID:29899117
- mis4: mis4-242 (amino_acid_mutation, Not assayed or wild type, cell growth assay) PMID:23050226; mis4-242 (amino_acid_mutation, Not assayed or wild type, cell growth assay) PMID:11882285
- mkh1: mkh1delta (deletion, cell growth assay) PMID:15821139
- mlo3: mlo3delta (deletion, cell growth assay) PMID:30652128
- mmb1: mmb1delta (deletion, cell growth assay) PMID:15797925
- mmd1: mmd1delta (deletion, competitive growth assay) PMID:20537132
- mms1 (E3 ubiquitin ligase complex subunit Mms1): mms1delta (deletion, cell growth assay) PMID:26791325
- mni1: mni1delta (deletion, cell growth assay) PMID:23173672
